Relations of Homo sapiens NR1D1 in MSigDB transcription factor motif sets, through Pathway Commons

NR1D1 has its expression controlled by AR; ARNT; ATF2; BACH1; BACH2; CEBPA; DBP; ELK1; ETS1; ETS2; ETV7; FOXA1; FOXJ1; FOXO1; FOXO3; FOXO4; GTF2A1; GTF2A2; HIF1A; HLF; JUN; LEF1; MAX; MAZ; MYC.
NR1D1 has its expression controlled by MYCN; MYOG; NFE2; NFE2L2; NFIL3; NRF1; OR5I1; PAX4; PAX8; POU2F1; PPARA; RXRB; SMAD4; SP1; SP3; SREBF1; STAT3; TFCP2; VDR; ZEB1.